# galactoside binding (GO:0016936)

Organism: Homo sapiens
Source: miEAA, GO Annotations indirect mature

microRNAs (2):
hsa-miR-22-3p, hsa-miR-335-5p
